Set: RAB11FIP3
Species: Homo sapiens
Database: Harmonizome dataset Pathway Commons Protein-Protein Interactions
Description: RAB11 family interacting protein 3 (class II). Proteins of the large Rab GTPase family (see RAB1A; MIM 179508) have regulatory roles in the formation, targeting, and fusion of intracellular transport vesicles. RAB11FIP3 is one of many proteins that interact with and regulate Rab GTPases (Hales et al., 2001 [PubMed 11495908]).[supplied by OMIM, Mar 2008] (NCBI Entrez Gene Database, 9727)
Link: http://www.ncbi.nlm.nih.gov/gene/9727
Set type: interacting protein
Association: protein-protein associations from low-throughput or high-throughput protein-protein interaction data
Measurement: association by data aggregation

Genes (13):
ARF4, ARF5, ARF6, IKBKG, KIF23, RAB11A, RAB11B, RAB11FIP4, RAB25, RACGAP1, TBC1D14, TOMM34, TSG101
